GO0000785 chromatin
Mus musculus, miEAA, miRWalk GO mature

microRNAs (39):
- mmu-miR-103-3p
- mmu-miR-122-5p
- mmu-miR-124-3p
- mmu-mir-132
- mmu-miR-132-3p
- mmu-miR-133a-3p
- mmu-miR-134-5p
- mmu-miR-145a-5p
- mmu-miR-146a-5p
- mmu-miR-149-5p
- mmu-miR-17-5p
- mmu-miR-181a-5p
- mmu-miR-195a-5p
- mmu-miR-196a-5p
- mmu-miR-199a-5p
- mmu-miR-19b-3p
- mmu-miR-1a-3p
- mmu-miR-203-3p
- mmu-miR-206-3p
- mmu-miR-223-3p
- mmu-miR-24-3p
- mmu-miR-26a-5p
- mmu-miR-297a-5p
- mmu-miR-301b-3p
- mmu-miR-30e-5p
- mmu-miR-324-3p
- mmu-miR-340-5p
- mmu-miR-34a-5p
- mmu-miR-34b-5p
- mmu-miR-362-5p
- mmu-miR-449a-5p
- mmu-miR-503-5p
- mmu-miR-541-5p
- mmu-miR-758-3p
- mmu-miR-7b-5p
- mmu-miR-9-5p
- mmu-miR-92a-3p
- mmu-miR-93-5p
- mmu-mir-98
